Disease: neurodevelopmental disorder with brain abnormalities, poor growth, and dysmorphic facies
Species: Rattus norvegicus
Database: Alliance of Genome Resources disease annotations
Description: An autosomal recessive intellectual developmental disorder that is characterized by global developmental delay with delayed walking, impaired intellectual development, and speech delay apparent from infancy or early childhood and that has material basis in homozygous mutation in the ADAT3 gene on chromosome 19p13.
Identifier: DOID:0081099
Synonyms: ADAT3-RELATED CONDITION; INTELLECTUAL DISABILITY-STRABISMUS SYNDROME; Mental Retardation, Autosomal Recessive 36; MRT36
Parent terms: is a autosomal recessive intellectual developmental disorder
Evidence codes: IEA electronic annotation

Associated genes (1):
- Adat3 (adenosine deaminase, tRNA-specific 3): implicated via orthology, IEA based on ADAT3 (Hsa)
